# PMC6810723 F4

Organism: Homo sapiens
Source: Enrichr library PFOCR Pathways 2023
Set type: genes read from a pathway figure of a published paper
Resource: https://pfocr.wikipathways.org/

Genes (30):
- AOX1 (aldehyde oxidase 1)
- CYP1A2 (cytochrome P450 family 1 subfamily A member 2)
- CYP2A4
- CYP2A5
- CYP2A6 (cytochrome P450 family 2 subfamily A member 6)
- CYP2B10
- CYP2B6 (cytochrome P450 family 2 subfamily B member 6)
- CYP2C19 (cytochrome P450 family 2 subfamily C member 19)
- CYP2D6 (cytochrome P450 family 2 subfamily D member 6 (gene/pseudogene))
- CYP2E1 (cytochrome P450 family 2 subfamily E member 1)
- CYP3A4 (cytochrome P450 family 3 subfamily A member 4)
- FMO2 (flavin containing dimethylaniline monoxygenase 2)
- FMO4 (flavin containing dimethylaniline monoxygenase 4)
- FMO5 (flavin containing dimethylaniline monoxygenase 5)
- GSTA1 (glutathione S-transferase alpha 1)
- GSTA3 (glutathione S-transferase alpha 3)
- GSTK1 (glutathione S-transferase kappa 1)
- GSTM1 (glutathione S-transferase mu 1)
- GSTM2 (glutathione S-transferase mu 2)
- GSTM3 (glutathione S-transferase mu 3)
- GSTM5 (glutathione S-transferase mu 5)
- GSTO1 (glutathione S-transferase omega 1)
- GSTO2 (glutathione S-transferase omega 2)
- GSTP-PS
- GSTP1 (glutathione S-transferase pi 1)
- GSTP2
- GSTT2 (glutathione S-transferase theta 2 (gene/pseudogene))
- MAOB (monoamine oxidase B)
- MGST2 (microsomal glutathione S-transferase 2)
- MGST3 (microsomal glutathione S-transferase 3)

Study: PMC6810723
